# Physiologic disinhibition

Organism: Homo sapiens
Source: DisGeNET, all sources
Class: Organ or Tissue Function

Score 0.1 to 0.3 (23):
APP, FMR1, FTL, FUS, GRN, MAPT, PSEN1, PSEN2, SORL1, SPAST, TYROBP, VCP, SQSTM1, ABCA7, TOMM40, VPS13A, TARDBP, CHMP2B, TBK1, TREM2, TMEM106B, C9orf72, CHCHD10

UMLS: C0234410
